Organism: Homo sapiens
Source: Harmonizome dataset GO Biological Process Annotations
Set type: biological process
Association: gene-biological process associations from curated gene annotations
Measurement: association by literature curation

Genes (181):
CALB1, GRM1, CCR6, P2RY4, PROK2, ITPR3, CCKBR, UTS2, AGTR1, TMEM64, JPH1, GNB1, NPY2R, MCOLN1, CDH23, SAA1, GALR1, ATP2B2, KNG1, PRKCE, CALCA, FGF2, BCAP31, JPH2, OXTR,
CRHR1, GPR3, PTGER3, GJA1, FIS1, OXT, GLP1R, GNA13, HRH3, TRPC7, GIPR, AVPR1A, C3AR1, CD52, CCR2, RIC3, PIK3CG, DRD2, CYSLTR1, IL2, AVP, TRPC5, CHRM2, EDNRA, C1QTNF1,
CALB2, S1PR4, OPRL1, CD24, NMUR2, RXFP3, PTPRC, C5AR1, CAV3, S1PR3, TRPV5, RYR2, HRC, TBXA2R, SLC8A1, TRPC6, TACR1, SLC35G1, EDN2, PDE6B, HCRT, TRPV4, PKD1, CCR8, XCL1,
FKBP1A, DRD1, CLN3, XCR1, PTH1R, SLC8A3, CHRNA9, ERO1A, CCR10, PRKACA, S1PR1, P2RX7, CHERP, CCR1, FKBP1B, CHRNA10, BDKRB2, CCR9, ATP1A2, F2R, HTR2C, CXCR2, GHRL, ADRA1A, NPFF,
LPAR2, PKD2, GCK, GPER1, ABL2, GPR6, CXCR3, ADCYAP1, CCL3, GNA15, EDN1, F2, CCL19, CAV1, NOL3, CCR4, RYR3, GTF2I, ESR1, PLCG2, MCHR1, NPTN, GNG3, TRPC1, CD38,
CXCL13, CCR3, JAK2, CACNA1C, CUL5, BDKRB1, PLN, TGM2, ABL1, GNAT2, TAC1, ADM, DDIT3, LCK, JPH4, PLCE1, F2RL1, PLA2G6, SLC8B1, LRP6, CCL21, CXCR4, HRH4, RYR1, AVPR1B,
JPH3, LPAR3, PTK2B, CCR7, NMB, HTR2A, CNGB1, LPAR1, TRDN, PVALB, PDGFRA, ATP2B4, PDE6A, P2RY1, CD55, KCNK3, UTS2R, CACNA1A, IBTK, TRPM1, HTR2B, CCL28, TRPC4, EDNRB, GALR2,
DLG4, CCKAR, ITPR1, CCR5, TPCN2, KCNA5

Gene list: cytosolic calcium ion homeostasis
Any process involved in the maintenance of an internal steady state of calcium ions within the cytosol of a cell or between the cytosol and its surroundings. (Gene Ontology, GO_0051480)
Link: http://amigo.geneontology.org/amigo/term/GO:0051480
